Organism: Homo sapiens
Source: Harmonizome dataset PFOCR Pathway Figure Associations 2023
Set type: pathway

Genes (12):
- ATM (ATM serine/threonine kinase)
- BRCA1 (BRCA1 DNA repair associated)
- BRCA2 (BRCA2 DNA repair associated)
- FANCD2 (FA complementation group D2)
- MRE11 (MRE11 double strand break repair nuclease)
- PARG (poly(ADP-ribose) glycohydrolase)
- RAD50 (RAD50 double strand break repair protein)
- RAD51 (RAD51 recombinase)
- RAD52 (RAD52 DNA repair protein)
- RPA2 (replication protein A2)
- SSB (small RNA binding exonuclease protection factor La)
- XRCC1 (X-ray repair cross complementing 1)

Gene list: PMC3146606__F2
PARP function in base excision repair and consequences of PARP inhibition (Pathway Figure Optical Character Recognition, )
Study: PMC3146606
Link: https://pfocr.wikipathways.org/figures/PMC3146606__F2.html
